Organism: Homo sapiens
Source: DisGeNET, all sources
Class: Neoplastic Process

Score 0.1 to 0.3 (2):
- BRD4 (bromodomain containing 4)
- NUTM1 (NUT midline carcinoma family member 1)

Score below 0.1, mostly text-mined (4):
CTNNB1, IGF2, SERPINA1, RASSF1

Disease: Pancreatoblastoma
UMLS: C0334489
